TNNT3 (Homo sapiens): relations recorded in MSigDB transcription factor motif sets

TNNT3 has its expression controlled by EBF2; LEF1; MAZ; MYOG; NR3C1; REPIN1; TCF3; UBP1; ZEB1.